microRNA set: LPIN1
Species: Homo sapiens
Database: miEAA, NPInter precursor

microRNAs (3):
hsa-mir-107, hsa-mir-320a, hsa-mir-6838
